Organism: Homo sapiens
Source: Harmonizome dataset Reactome Pathways 2024
Set type: pathway
Association: protein-pathway associations from curated pathways
Measurement: association by literature curation

Genes (89):
ANOS1, BRAF, CBL, ESRP1, ESRP2, FGF1, FGF10, FGF16, FGF17, FGF18, FGF19, FGF2, FGF20, FGF22, FGF23, FGF3, FGF4, FGF5, FGF6, FGF7, FGF8, FGF9, FGFBP1, FGFBP2, FGFBP3,
FGFR1, FGFR2, FGFR3, FGFR4, FGFRL1, FLRT1, FLRT2, FLRT3, FRS2, FRS3, GAB1, GALNT3, GIPC1, GRB2, GTF2F1, GTF2F2, HNRNPA1, HNRNPF, HNRNPH1, HNRNPM, HRAS, KL, KLB, KRAS, MAPK1,
MAPK3, MKNK1, NCBP1, NCBP2, NRAS, PIK3CA, PIK3R1, PLCG1, POLR2A, POLR2B, POLR2C, POLR2D, POLR2E, POLR2F, POLR2G, POLR2H, POLR2I, POLR2J, POLR2K, POLR2L, PPP2CA, PPP2CB, PPP2R1A, PTBP1, PTPN11,
RBFOX2, RPS27A, SHC1, SOS1, SPRED1, SPRED2, SPRY2, SRC, TGFBR3, TIA1, TIAL1, UBA52, UBB, UBC

Set: Signaling by FGFR
Link: https://reactome.org/PathwayBrowser/#/R-HSA-190236
